# apolipoprotein binding

Organism: Drosophila melanogaster
Source: Gene Ontology annotations
Aspect: molecular function
Evidence codes: IDA direct assay; IEA electronic annotation; IPI physical interaction

Binding to an apolipoprotein, the protein component of a lipoprotein complex.

Genes annotated directly (3):
- CG3829 (uncharacterized protein): enables, IDA (has input apolpp) PMID:38713014
- LpR2 (Lipophorin receptor 2): enables, IEA
- Nrx-1 (Neurexin 1): enables, IPI with apolpp PMID:23352167

Identifier: GO:0034185
Parent terms: is a protein binding
